regulation of polyamine transmembrane transport
Schizosaccharomyces pombe, Gene Ontology annotations

Any process that modulates the frequency, rate or extent of polyamine transmembrane transport.

Identifier: GO:1902267
Parent terms: is a regulation of transmembrane transport
Regulates: regulates polyamine transmembrane transport
Aspect: biological process
Evidence codes: ISO sequence orthology

Genes annotated directly (1):
- ppk24 (serine/threonine protein kinase Ppk24): involved in, ISO
